Organism: Homo sapiens
Source: ChEA3 tissue library, ovary
Content: genes co-expressed with the factor in samples of this tissue

Co-expressed genes (300):
OR2G2, OR56B3P, FAM231C, MTND5P9, CYP2A7P1, CCDC169-SOHLH2, TBC1D3P4, RP11-507K13.4, FBXO39, RP11-228G3.1, MTND5P13, RPL12P3, RP11-459D20.1, DEFA5, VN1R38P, ACTR3BP3, RP11-505K9.3, MRPL50P1, RBPJP6, ASCL4, RP11-701I24.1, ATP5F1AP8, HNRNPA1P45, TRBV7-6, AHSP,
AC074367.1, RNF2P1, PLEKHH2, FAM231A, NAT16, RP11-313H3.1, MTCO3P43, LOC102723475, POLR3DP1, RP11-274B18.3, SLC25A18P1, RP11-180P8.4, RP11-81A1.8, OR6U2P, DTHD1, LMO7DN, AC073869.2, RP11-25H11.1, RP11-289A15.1, OR9G1, MAGEA7P, AC007238.1, LAIR2, HMGN2P17, RP11-344E13.1,
ATE1, PDCD5P1, RPL32P33, LINC02210, NDUFA5P12, GAS2L2, SNX18P10, P2RY4, PCDHGB7, TRAPPC2P2, RAP1GAP, KRTAP13-2, OR8G1, HMGB1P37, RPL7P39, PTH, PTGER3, STRIP1, TEX35, OR4S1, RP11-16E18.1, FOXE3, OR2B2, AF238378.7, ALAS2,
ZNF345, MTCYBP29, RP11-533K11.1, AC006116.20, CTSLP2, STK25P1, RP11-368N21.1, CTD-2649C14.1, SLC6A17, MARK2P15, RP11-438E8.2, MED15, ACTR1A, THA1P, UPF3AP1, MTATP6P26, RP11-355K23B.1, SULT6B1, RP1-319M7.2, RP11-345F18.1, COL22A1, MCF2L2, TBC1D29P, AC090954.5, BTBD8,
RP11-126O22.10, RASGRF2, BRD10, RP11-632C17__A.1, TEX44, GIPC3, EGFL8, SLC25A38P1, USP29, RP11-75A9.3, LYPD4, AC006987.4, RP11-60C6.5, PTPRQ, OR5BK1P, RP11-181C21.4, RP11-529J17.3, RP11-231N9.1, RBMX2P3, AGAP14P, MTND3P1, TATDN3, DYDC1, SUPT16HP1, AC013429.4,
OR1C1, DRP2, RGS18, AKAP17BP, RP11-126O22.3, DENND10P1, HBG2, CCDC81, JADE3, HCN4, RPL12P24, XAGE3, RNF113A, ANTXRLP1, SLC35G3, MTND4P5, DCDC2C, ABCG4, XPO7, MAP3K2, TRGV5P, SLIT3, GOLGA8K, ZNF654, PITPNM3,
OR2A2, PRKAR1AP1, HEATR9, BX004987.1, RYR2, DMTF1, CHM, BCAS3, SYT10, PASD1, GABRG1, DNAH7, CMYA5, LINC02881, ITLN2, PCDH15, SVEP1, RP11-1137G4.4, ATM, AFDN, NRN1L, RP11-56H16.1, ZNF79, SPRYD7, KCNT2,
BRD9, SLC13A3, FAM153B, CTD-2518G19.1, EPB42, PDE8B, IL16, TNXB, DOCK11, ACOT11, RP11-281O15.5, BLTP1, KRT125P, ATP6V0CP1, TXNRD2, AKIRIN1P1, AC073264.10, ADIG, GADL1, FAXC, SERTM1, CADPS, FRY, ZFAND2B, CENPC,
NPHS2, PHB1P12, CNOT4, SEMA6D, LAMA2, LSAMP, KDR, CHRNA2, SLITRK3, SLC4A4, ABI3BP, LIPT2, REEP1, RP4-801G22.3, BANF2, SMCR8, AC008280.1, RPL9P28, CNGB3, CROCC2, PPP3R2, RP11-144L1.8, LDB3, TAF1, PMS2,
ARAP2, TMEM132D, CRMP1, SPRR2F, RP11-728K20.1, HERC1, SPICE1, RTN3P1, SIDT2, ALDH1A2, AC007256.5, CNN2P7, WDR19, PLGRKT, FAM13C, HMCN1, PIRT, KCNA4, KCNH5, CNOT6L, CCDC39, CREB5, HBB, PRG4, DOP1A,
ZFHX3, HELZ, DDX23, ATRNL1, KRTAP19-1, PIGBOS1, CPE, OR3A5P, EPCIP, FOXR1, CTB-95D12.1, TLL1, HPS6, GABRB1, GS1-124K5.9, STX18, ITLN1, TFDP3, TENT4B, SCTR, ATP1A4, CTD-2110K23.1, XXBAC-BPG111L9.8, BNC1, TTBK1,
ZNF616, CCDC144CP, OR2Z1, TIGD7, AKAP11, MBNL3, MIOXP1, CPED1, RALGAPA1, LIMK2, TTLL8, C7, PDGFRA, FRAS1, VPS13C, CCDC110, ADAM30, ERVW-1, RP11-618P17.4, HBG1, MAGI1, RNF169, ZNF493, PHC3, YPEL4

Transcription factor: ZFPM2 (zinc finger protein, FOG family member 2)
